Organism: Homo sapiens
Source: ChEA3 tissue library, heart
Content: genes co-expressed with the factor in samples of this tissue

Co-expressed genes (300):
FAM221A, SLC25A16, C15orf40, ZNF793, GEMIN6, ARL17B, SCAND2P, ZNF283, ABRAXAS1, DUOX1, FOXP2, MAPKAPK5, RP11-58E21.1, DLEU1, GDPGP1, CCR4, CA5A, NMNAT1, ZNF333, OPRD1, KIF6, MOGAT3, ZNF101, CHST12, MACROD2,
ZBTB8B, WHAMM, ZNF250, HERC1, CSF2RA, ZNF546, METTL21A, ABCB9, ZNF595, LINC02210, NCMAP, PCDHB11, FLACC1, UBOX5, TRAF3IP2, ACKR2, WDR70, ZNF791, SLC19A4P, MTO1, SSTR2, EEF2K, SFI1, ZNF674, ZNF573,
STX17, BCLAF3, CRX, ZBTB25, CFAP107, ASB3, ZNF321P, ZSCAN5A, P2RX4, ANKRD44, INO80D, TRAPPC2, ZNF788P, LINC01347, ZNF396, EML1, ZNF527, SLC16A10, ZNF829, ZNF431, TRIM72, CDKL5, SAG, DENND6A, FAM204A,
CD22, CCL22, OR7D2, DNAL1, ANKRD62, CA5B, LMNTD1, GPHN, NEK5, ZNF26, FANCC, EPC1, ZNF273, RP11-308D16.2, ZNF774, ALG14, RP11-153M7.3, KIAA2012, IFT122, ZNF44, RP11-47I22.4, IL12RB1, CICP27, HMGB1P39, PRR19,
GIGYF2, HINFP, PGPEP1, DNAAF1, HNRNPA1P54, DFFA, NSUN6, ZNF225, AC105339.1, ZNF570, PTPN7, CNOT10, BCAS4, SLC13A4, RAD52, KLRD1, MEF2C, ZBTB35, ZNF559-ZNF177, GPATCH2L, UNC13B, EML6, GOLGA8R, XKR9, KRABD4,
CMSS1, DIS3L2, NUGGC, NPFFR1, MCM9, SRGAP3, FGGY, TTC21B, XKR4, CIITA, ANKS4B, DNAH3, TMEM192, TMEM212, RBM22P2, NCOR1, CEP112, IFT38, RP11-346I3.2, FAM227A, ZPR1, ZNF568, MCPH1, GPR82, CHST6,
DMAC2L, RP11-252A24.2, KRT18P31, KIR3DX1, TIAL1, TMEM144, OR7E94P, TPCN2, GON4L, ZNF7, IZUMO2, GANC, MITD1, MPV17L, ZNF483, RASGEF1B, RHBG, FAM13A, LRRC74B, RPSAP36, HSPE1P10, ZBTB8A, SMIM31, TERB1, RP11-44D5.1,
DUSP28, ZNF197, RP11-2I17.1, DIS3L, AP006285.1, AP006285.2, KCNB1, LONP2, SLC52A1, SMG1P1, AC073065.3, TBC1D8B, CEP43, PEX1, LRRC57, ZNF549, AC016712.1, USP8, CTB-134H23.3, GDA, KALRN, RPS6P20, ZNF790, ZNF208, IDO2,
PXMP4, CREG2, RP11-1023L17.1, RP4-701O16.5, RP11-809N15.3, ZNF385C, DFFB, KAT6B, TMEM105, ING5, HYKK, ZNF846, ZNF490, RP3-449O17.1, BEND7, PDP2, ZNF462, ZNF234, CLNK, RORA, RP5-1198O20.5, KLF8, DIAPH2, P2RX7, RP11-9J18.1,
MYO9A, UBE2Q2P2, SPIB, RP11-124D2.7, MNAT1, MARK1, RBM19, ELP3, TMEM213, PRRG4, MRLN, AL645728.1, YWHAQP5, RSRC1, SLC12A6, CAPS, VSIG1, ZNF716, SUZ12P1, LRRC36, MRPS17P1, DPY19L2P2, TLN2, RP11-153I24.5, ABCC6,
RP11-192H23.4, FAM47E, OSBPL2, ZNF562, HERC2P8, HERC2P5, ZNF717, ESR1, LRP4, RP11-568K15.1, TANGO6, COG7, DLG2, ADGRE2, KRABD5, RP11-226E21.4, CFAP54, ZFP14, CTD-2245F17.3, OXNAD1, LRRC37A, MRPL42, AL353898.1, KIN, AP000347.2,
HELB, RP11-33B1.1, SLC47A1, SPATA17, ZNF141, HIVEP2, LMTK2, UVSSA, SLC68A1, MED6, SMG1P5, METTL15, CH17-472G23.4, HSD17B2, CFAP92, ZNF426, CTRC, SLC22A20P, LILRB4, ACAP1, TMCC1, PHC3, NECTIN4-AS1, AL365202.1, RP5-859M6.1

Transcription factor: ZNF554 (zinc finger protein 554)
